positive regulation of collagen biosynthetic process (GO:0032967)
Homo sapiens, miEAA, GO Annotations indirect mature

microRNAs (288):
hsa-miR-4455, hsa-miR-30a-5p, hsa-miR-4667-3p, hsa-miR-526b-3p, hsa-miR-10a-5p, hsa-miR-4687-5p, hsa-miR-4310, hsa-miR-422a, hsa-miR-4797-5p, hsa-miR-6817-3p, hsa-miR-6852-5p, hsa-miR-515-3p, hsa-miR-5006-3p, hsa-miR-6742-3p, hsa-miR-320a-3p, hsa-miR-423-5p, hsa-miR-19b-3p, hsa-miR-128-3p, hsa-miR-506-3p, hsa-miR-3978, hsa-miR-4437, hsa-miR-6876-5p, hsa-miR-4722-5p, hsa-miR-30e-3p, hsa-miR-6791-5p,
hsa-miR-6892-3p, hsa-miR-211-5p, hsa-miR-6771-5p, hsa-miR-660-3p, hsa-miR-665, hsa-miR-29a-3p, hsa-miR-378a-3p, hsa-miR-1260b, hsa-miR-423-3p, hsa-miR-3615, hsa-miR-548e-5p, hsa-miR-373-3p, hsa-miR-2276-5p, hsa-miR-129-1-3p, hsa-miR-485-5p, hsa-miR-1306-5p, hsa-miR-4749-5p, hsa-miR-4478, hsa-miR-204-5p, hsa-let-7f-5p, hsa-miR-4999-3p, hsa-miR-574-5p, hsa-miR-6769b-3p, hsa-miR-4524b-3p, hsa-miR-4762-5p,
hsa-miR-4768-5p, hsa-miR-633, hsa-miR-101-3p, hsa-miR-302a-5p, hsa-miR-642a-5p, hsa-miR-3613-3p, hsa-miR-6809-3p, hsa-miR-124-3p, hsa-miR-551b-5p, hsa-miR-3605-3p, hsa-miR-15b-5p, hsa-miR-1245a, hsa-miR-186-3p, hsa-miR-4740-3p, hsa-miR-16-5p, hsa-miR-3942-3p, hsa-miR-4674, hsa-miR-302d-3p, hsa-miR-548g-3p, hsa-miR-6848-3p, hsa-miR-6808-5p, hsa-miR-3614-5p, hsa-miR-2115-3p, hsa-miR-6887-3p, hsa-miR-4789-3p,
hsa-miR-4466, hsa-miR-3187-5p, hsa-miR-548ar-3p, hsa-miR-215-5p, hsa-miR-8485, hsa-miR-27b-3p, hsa-miR-8079, hsa-miR-6860, hsa-miR-519e-3p, hsa-miR-3681-3p, hsa-miR-1343-3p, hsa-miR-548an, hsa-miR-6739-5p, hsa-miR-7160-5p, hsa-miR-29c-5p, hsa-miR-6884-5p, hsa-miR-4328, hsa-miR-302e, hsa-miR-6872-5p, hsa-miR-640, hsa-miR-4287, hsa-let-7b-5p, hsa-miR-383-5p, hsa-miR-30c-5p, hsa-miR-30a-3p,
hsa-miR-520b-3p, hsa-miR-4272, hsa-miR-520c-3p, hsa-miR-527, hsa-miR-6867-5p, hsa-miR-520d-3p, hsa-miR-372-3p, hsa-miR-302b-3p, hsa-miR-504-3p, hsa-miR-30d-3p, hsa-miR-138-5p, hsa-miR-33b-3p, hsa-miR-3960, hsa-miR-455-3p, hsa-miR-6792-3p, hsa-miR-5698, hsa-miR-134-5p, hsa-miR-4279, hsa-miR-1206, hsa-miR-7111-3p, hsa-miR-324-3p, hsa-miR-4706, hsa-miR-4723-3p, hsa-miR-548e-3p, hsa-miR-146a-5p,
hsa-miR-3148, hsa-miR-7158-5p, hsa-let-7a-5p, hsa-miR-548az-3p, hsa-miR-1193, hsa-miR-6818-3p, hsa-miR-302a-3p, hsa-miR-518a-5p, hsa-miR-1238-3p, hsa-miR-519d-3p, hsa-miR-378g, hsa-miR-6747-3p, hsa-miR-670-3p, hsa-miR-4446-5p, hsa-miR-548az-5p, hsa-miR-548ah-5p, hsa-miR-548n, hsa-miR-6790-3p, hsa-miR-8063, hsa-miR-6885-3p, hsa-miR-484, hsa-miR-744-5p, hsa-miR-4308, hsa-miR-6746-5p, hsa-miR-144-5p,
hsa-miR-377-3p, hsa-miR-4772-5p, hsa-miR-224-5p, hsa-miR-5681b, hsa-miR-6814-3p, hsa-miR-5093, hsa-miR-6721-5p, hsa-miR-513a-5p, hsa-miR-6778-3p, hsa-miR-29c-3p, hsa-miR-6783-3p, hsa-miR-574-3p, hsa-miR-129-5p, hsa-miR-3191-5p, hsa-miR-548f-3p, hsa-miR-4796-3p, hsa-miR-4292, hsa-let-7i-5p, hsa-miR-4469, hsa-miR-3153, hsa-miR-26b-5p, hsa-miR-4467, hsa-miR-10b-3p, hsa-miR-663a, hsa-miR-576-5p,
hsa-miR-4691-5p, hsa-miR-4698, hsa-miR-335-5p, hsa-miR-4768-3p, hsa-miR-1976, hsa-miR-605-5p, hsa-miR-548t-5p, hsa-miR-20a-5p, hsa-miR-124-5p, hsa-miR-1260a, hsa-miR-6832-3p, hsa-miR-3659, hsa-miR-4755-5p, hsa-miR-148a-3p, hsa-miR-378a-5p, hsa-miR-5189-5p, hsa-miR-3609, hsa-miR-590-5p, hsa-miR-4476, hsa-miR-1266-3p, hsa-miR-5002-5p, hsa-miR-6893-5p, hsa-miR-5100, hsa-miR-24-3p, hsa-miR-335-3p,
hsa-miR-34b-3p, hsa-miR-6733-5p, hsa-miR-183-5p, hsa-miR-4530, hsa-miR-4255, hsa-miR-95-5p, hsa-miR-6853-5p, hsa-miR-612, hsa-miR-1-3p, hsa-miR-6499-3p, hsa-miR-3655, hsa-miR-144-3p, hsa-miR-302c-3p, hsa-miR-6833-3p, hsa-miR-4639-5p, hsa-miR-3929, hsa-miR-1224-3p, hsa-miR-940, hsa-miR-520a-3p, hsa-miR-149-5p, hsa-miR-520e-3p, hsa-miR-17-3p, hsa-miR-4685-3p, hsa-miR-6749-3p, hsa-miR-3124-3p,
hsa-miR-877-3p, hsa-miR-20b-5p, hsa-miR-1179, hsa-miR-6873-3p, hsa-miR-106a-5p, hsa-miR-3135b, hsa-miR-6843-3p, hsa-miR-142-3p, hsa-miR-6812-3p, hsa-miR-3180-5p, hsa-miR-5582-3p, hsa-miR-6500-3p, hsa-miR-875-3p, hsa-miR-532-3p, hsa-miR-1827, hsa-miR-8072, hsa-miR-129-2-3p, hsa-miR-9-5p, hsa-miR-218-5p, hsa-miR-922, hsa-miR-21-5p, hsa-miR-3652, hsa-miR-1301-3p, hsa-miR-4668-5p, hsa-miR-93-5p,
hsa-miR-3183, hsa-miR-6821-3p, hsa-miR-615-3p, hsa-miR-27a-3p, hsa-miR-181a-5p, hsa-miR-106b-5p, hsa-miR-6124, hsa-miR-7110-3p, hsa-miR-4649-3p, hsa-miR-3160-5p, hsa-miR-141-5p, hsa-miR-25-5p, hsa-miR-548a-3p, hsa-miR-5197-5p, hsa-miR-4263, hsa-miR-185-5p, hsa-miR-939-3p, hsa-miR-29b-1-5p, hsa-miR-1285-3p, hsa-miR-92a-3p, hsa-miR-7152-5p, hsa-miR-29b-3p, hsa-miR-18a-5p, hsa-miR-4430, hsa-miR-150-5p,
hsa-miR-4497, hsa-miR-145-5p, hsa-miR-17-5p, hsa-miR-143-5p, hsa-miR-130a-3p, hsa-miR-221-3p, hsa-miR-662, hsa-miR-1470, hsa-miR-675-5p, hsa-miR-216a-3p, hsa-miR-1287-5p, hsa-miR-122-5p, hsa-miR-7157-5p
